Gene set: TC-71
Species: Homo sapiens
Database: Harmonizome dataset Klijn et al., Nat. Biotechnol., 2015 Cell Line Gene Expression Profiles
Set type: cell line
Association: gene-cell line associations by differential expression of gene across cell lines
Measurement: gene expression by RNA-seq

High expression (1123):
IPO5, STARD13, DCLRE1A, EPC1, YPEL5, KDSR, RFXAP, FCGRT, NCKAP1L, AK7, LOC100287896, MAPT, PLAG1, SEPT5-GP1BB, SEPTIN5, ULBP1, AKAP7, DPY19L4, MED23, SMARCC1, GLG1, JAK1, GTF3C3, CIBAR1, ANKRD42,
PDCD2, ZC3H13, LATS1, PDSS1, SUGT1, NRDC, MRPL30, DLG2, ADO, CRYZL1, PTPN13, RNF141, DNAJC12, BDP1, RBM12B, TTC21B, UBE3D, MACROH2A2, PGM2L1, CEP290, CPEB2, WDFY2, ZDHHC21, RCOR1, USPL1,
ESD, SSBP4, HAP1, ARHGAP19-SLIT1, ABRAXAS1, PTCHD3P1, CCDC90B, INTS6, NBPF3, ELK1, PREPL, DYNC2H1, PHGDH, KASH5, HOOK1, CENPE, USP30, ARHGAP19, ATF7, TYSND1, TIA1, TGS1, INTS8, FLACC1, ANKRD46,
PGAP1, EGR2, PROZ, N4BP2L2, LOC284600, TCAIM, CAPRIN1, ZRANB2-AS1, MFAP4, MTHFD1L, ZNF638, SLC17A7, CITED2, SGSM3, L3MBTL3, PCBP1-AS1, ADGRG2, ITGB2, OLFM2, USO1, ZNF280D, C6orf120, CHCHD7, CDC40, SARS1,
ERMARD, ZNF81, MLST8, KDM4A, SERAC1, LOC100652999, WDR27, WASF1, GRIK1, SHPRH, PRPF39, KDM4A-AS1, PRPH, GSTA4, SMC1B, CSPG5, UNC5B, LRRC37A6P, CCDC171, VPS36, STEAP2, TBCK, C1orf54, STEAP1, LAMA2,
FRA10AC1, KLHL17, ZNF704, EPB41, BIVM-ERCC5, ATP11C, LONRF1, MTHFD2, ATF7IP, MARCHF1, CADPS2, EIF3E, TMEM67, KBTBD6, ALKBH2, CHD9, PROSER2-AS1, METAP2, PRKAB2, KMO, ATP1A1, FZD4, CA11, ALDH1L2, IRS2,
SPATA6L, GSTM2, MGA, IFT172, GPALPP1, RFTN2, CACNA1I, SAMD14, FKBP3, WDR35, TATDN1, THOC5, COG6, C17orf107, BAHCC1, COX7A2L, ADGRA2, TRAK2, ZNF512, FANCE, ATP1A1-AS1, PRMT6, EEF1E1, NAA25, SLC1A4,
SART3, ZNF518A, BTAF1, TET1, RBM43, LOC100506544, CEP44, VIRMA, MIR4751, ATF4, EEF1E1-BLOC1S5, TIAL1, RAVER2, PDS5B, IKZF2, TTC28, UBE4B, ACACB, DEAF1, NPTXR, ANKRD26, PNISR, CTR9, COG3, CUL7,
SAMD11, TNKS, ERCC5, XPOT, LRATD2, ZDHHC17, FAM184B, FNDC3A, RAB3IL1, LRP6, NBAS, DNAH2, SNX18, CC2D2A, ASNS, MIR761, WDFY3, TMEM68, WARS1, MORN4, FHL3, AASDHPPT, MIPEPP3, FH, ZMYM2,
HNRNPA1L2, LARS1, KCNN1, CTH, RBM44, ZBED3-AS1, COQ8B, FUT2BP, IARS1, RPS20, SLC7A1, NHLRC2, ABHD13, TCF12, DAPK1, SLC6A9, TFCP2, XPO4, INTU, UFL1, UFM1, MED12, MT-TY, MARS1, IL1RAP,
GABBR1, TMEM65, AGL, ALG6, FDX1, SLC10A7, RBMX, LANCL1, TNS1, DBT, FAM120B, MRPL13, ZIC2, RMND1, IL4I1, EEF1AKMT2, TIMM44, LRRC40, ATF5, ATP5MC2, ADAT2, TTN-AS1, CCNT2, ZMYM4, RBM26,
FBXO8, PABPC1, CEP112, TAF2, E2F5, KBTBD7, LMBRD1, CBS, PSAT1, EEF1A1, ISYNA1, OSGEPL1, ZNF703, LOC100653061, FADS1, ZSWIM6, PMS1, IFTAP, MTIF2, SEC63, CHN2, ZRANB2, LOC100507557, TRIM13, MON2,
PTCH2, RIDA, EMILIN3, LOC100506870, UBXN7, MCM3AP, TMEM135, MT-TC, KATNA1, PHF21A, ANKRD24, GALM, ANKRD31, TRDMT1, AP2A2, RMND5A, USP27X, CAD, BRWD3, ABCA5, HMGCR, EIF4B, IRAK1BP1, PROSER1, ZFC3H1,
STRN, PLCB2, MBTD1, CRIP2, MIB1, SNHG1, TBKBP1, PRELID2, PLEKHM3, HNRNPLL, PPP2R3C, AP4B1, NDUFB9, BAZ2B, LTBP4, EIF4EBP1, RNF139, EMC2, TFB1M, AKAP11, MBD5, SUFU, CD99, POLR3A, LOC100507258,
VWA8, LTA4H, CLIC4, SLC35B3, POU6F1, KPNA5, SNORD29, CCNL2, PIKFYVE, ARID2, PIBF1, LOC155060, CUL5, GLI1, NGEF, RTN3, UTP11, AMHR2, BIVM, EBPL, LOC100506207, PPP3CB, MRPS18C, LONP1, TBP,
DNAH10, SNORD27, TMEM242, NCKAP1, WDR11, RSL24D1, WDR19, POLR1D, LOC729088, CARS1, SYN1, MAD2L2, CACHD1, GYG2, SCLY, NYNRIN, NUP43, FARSB, DDR2, SNHG5, KCNRG, GTF2F2, CDC34, IBTK, LOC100506990,
CCDC7, TUBE1, OTUD3, MECR, HNRNPA1, SLIT2, SERPINF1, RNF5, MCUR1, SLC25A3, MDN1, GXYLT1, N4BP2L2-IT2, MAP2K5, GIGYF2, EGF, CA14, AZI2, DNAJC10, ARGLU1, DPF2, ZRANB3, PCK2, TET2, CDH23,
HP11026, KIF27, ASPRV1, IFT88, GUSBP15, TSPAN13, PNMA2, SLC2A13, SNORD102, CBY3, EXOSC8, GABPA, PAPSS1, PTPN4, ARMC2, HCG11, COQ5, RBBP6, TDRD3, RAB11FIP2, SPG11, WBP4, CHD1L, SLC3A1, ADSL,
CRIPAK, RLIM, TPP2, PKD1, SIRT1, PPIP5K2, CCNJ, RBM45, MT-TF, COL2A1, COLGALT2, DDX17, MRPL42, ARID1B, SNORD35B, FAM8A1, NEK3, SQLE, TTN, FAM204A, MIR641, ITM2C, TIMM13, COL16A1, MAMSTR,
SF3B1, SENP6, ZKSCAN8, EFCAB7, HECTD4, BTBD8, ERFE, WDR75, CLASP2, EPS15, ANTXR1, PADI2, APOOL, LOC100653137, GRK5, ASF1A, BSCL2, CGGBP1, GSTM1, TNFSF13B, MZT1, SAP18, PSMB1, FZD1, RBM5,
TPGS1, CREB1, ZNF391, FER1L5, CTDSP2, RCHY1, ADM2, LOC100507520, AP4B1-AS1, WTAP, MT-CO1, PTBP2, GFPT1, PAN3, TRIM66, USP45, MTREX, HDAC9, BEST1, SRSF7, SLC5A6, TIMP1, RPS15, ALX3, PPARA,
SUCLA2, R3HDM2, MIR3064, MIA3, PAXBP1, UBE2F-SCLY, OBSL1, MRPS31, RHBDD1, TMTC4, SKIC3, MAP3K12, DAZAP1, COCH, PAX6, CCNT1, DCUN1D5, CRLF1, SUPT3H, SMA4, MAN2A1, AK3, MYSM1, MTR, LDB1,
PPIL4, IL11RA, ARL10, CACNB2, TMEM170B, CDKAL1, B3GNT1, LOC100287497, SNORD26, AGA, ANKMY2, ARL15, MSS51, RAP1GAP, TMEM181, HEATR1, PAPOLA, TRPM4, ZNF644, BOLA3-DT, VASH1, FNBP4, SMAD9, NFATC4, MBLAC2,
PHF6, OGT, KIF1B, ENY2, C11orf58, SNORD28, DNAL4, MRI1, ENPP1, EXOSC10, MSANTD2, LIX1L, LDAH, BORCS7, SCAF8, OSTC, SLC30A3, TBC1D32, PLPP6, CEP57L1, HIPK1, RND2, PPP6R2, R3HDM1, SSB,
NUFIP1, GLCE, TEX14, ETNK1, NAIP, KIAA1958, NOC2L, B3GLCT, STAC2, TTL, SORD, HTATSF1, ADAMTS4, LRRC41, GDPD1, LUC7L3, HMGN5, UQCC6, DIS3, TOGARAM1, PDCD11, GPR153, G2E3, SEPTIN10, JARID2,
ANKAR, LMLN, HECTD2, EIF4G3, EPB41L2, SNX7, SNORD83A, ARHGEF6, LINC01816, OSBPL6, EIF3D, TMEM69, PHF10, RDX, AGBL5, OPN3, YARS1, WDFY1, LRRC34, DBP, FAM171A2, TMEM183A, GCNA, LOC100506071, SNORA29,
TMEM200B, NAB2, METAP1D, CSDE1, RASA4B, RBM33, NHLRC3, WASHC4, SECISBP2, SOS1, BCAT1, MRPS9, ARL5B, PCCA, FAM161A, EIF3L, CWC27, PLCB1, WIZ, TRIM36, HMGN1, ZNF292, FAM149B1, INKA1, DNAJB7,
PRRT1, CBFB, HNRNPDL, CCDC106, RASA4, TPTE2P5, SEPSECS, RTN4RL2, IGF2BP1, ZNF532, IVNS1ABP, PDE4A, SLC25A15, MAPK7, FBXO24, CCAR1, DYNC2LI1, ZZZ3, SMARCD1, PSD, TRIB3, DCPH1, ABI2, NUDT3, TOMM20,
UROS, SVBP, SPAST, ISCU, GDF11, SYT2, CLMP, MICU2, EVA1B, MEX3A, CRACD, PPM1N, PRR14L, TCEA1, DUSP19, CCDC88A, PDE4DIP, SHMT2, CHRNE, USP24, MTBP, SEC11C, ZFAND1, SNORD139, NAF1,
PLA2G6, ARHGEF40, SNORA27, EFNB1, KCTD18, ZKSCAN2, NR2C1, MEIOB, HSPB6, CPSF6, PPFIA3, VRK1, ATG2B, FAR2, EMILIN1, NRAS, SMARCAD1, UBAC2-AS1, USP16, LOC283788, SNHG3, LYRM7, NACA, LOC728024, LETMD1,
TAS2R20, PLTP, MKS1, PFKM, XTBD1, SNORD46, ANAPC1, PAN3-AS1, ZNF335, OTUD6B-AS1, ALG11, SREBF2, LOC100506276, PLRG1, DNMT3A, POLDIP3, NARS1, RBX1, MIS18BP1, ANK2, GPAM, CEP85L, FADS2, LOC100506606, BTBD7,
INTS11, SRSF6, SLC25A30, NONO, RCN3, RERE, MEIS1, MARCHF7, SNX6, GARS1, PCGF3, RGL1, AASS, PKD1P1, NDFIP2, RPL5, MOB1B, LINC01547, FNBP1, SEMA3F-AS1, RPL7L1, RIMS3, ZFTA, DPH5, RCAN3,
PRR11, ANKRD6, PCF11, RTCA, OIP5-AS1, RNF32-DT, SCRN3, BBS7, PPM1E, KCNAB3, FGF11, SFT2D1, PYCR1, CCDC59, FBXO30, PGM3, KANSL1, MARCHF5, MNS1, SRSF11, ATXN7L3B, G3BP2, PPP1R12A, SMIM45, CHST5,
BORCS7-ASMT, FBXL4, OGA, MTA1, RAC3, DIS3L2, GPR180, SNORC, SMIM8, SLC12A5, CDADC1, ARL16, KIDINS220, AGO3, TCP10L, BPTF, GET1, PLAGL1, MLLT10, ST13, TRUB1, KLHL28, CHAC1, SYNGAP1, USP33,
POLR3B, PUS7L, CDC37L1, CEBPZOS, LIG4, AP3M1, JMJD1C, SNORD12C, INHBE, MPHOSPH9, MT-TV, MFAP2, SETX, HNRNPH3, SNORD45C, SNHG16, NELFA, ATP5PO, TLCD5, ZNF300, DYNC1H1, LIPT2, DENR, PRDM2, SOX12,
MLLT3, PIGF, MCM3AP-AS1, THSD1P1, INPP5B, TSEN15, ARL2-SNX15, OTUD1, OPLAH, KBTBD3, PGF, TNRC6C, CARF, NAALAD2, HAX1, SERBP1, HDAC2, RBM5-AS1, NFU1, SLC43A1, LOC100506985, YBX3, COXFA4L2, STK40, SESN2,
DDX5, TM7SF2, NUP62, WDR12, TAB2, ALDH7A1, DSCC1, LNP1, CERK, RNFT1, FOXO6, LOC100506548, MRPL57, TTC3, ZMYM6, NKAP, FMO5, MPHOSPH8, CLYBL, UTP14C, ZCCHC24, SLC6A16, POLI, BLOC1S5, CYP20A1,
MRPL10, CCNB1IP1, NUDT17, ZNF706, MIR2277, ALG10B, ZNF516, TEAD2, HMGB1, ZCCHC3, SNORD38A, SSPN, LUC7L, NUDT4, MBD6, INTS6-AS1, SH2B3, DIAPH3, MIR9-3HG, HNRNPUL2-BSCL2, RTN4R, HACE1, CLASP1, EML4, ERCC8,
GOPC, TBX1, SLC9B2, ATG4C, HTT, CS, ABCA3, PPHLN1, FOXK1, UCHL5, IPO7, AARS1, CERCAM, TCEAL8, PDE6B, EIF2A, ZNF581, STK35, GDF9, NKAPD1, TUT4, PREX1, TBPL1, RIPOR3, PCDH12,
MIR4737, EPOR, MMS19, SFSWAP, MRPL19, LOC100130428, TPT1, ECPAS, LRPPRC, PVT1, ZNF25, MED13, UNK, NAT10, PPIEL, EIF4EBP2, LTN1, TET3, AMPD2, PSMD14, CDC27, CES3, LBH, DIS3L, ABI1,
ABCE1, RPF2, MYCBP2, SHF, FKBP1B, MTRF1, LOC643072, ARL2, ICAM5, ATP5F1B, ZMYND11, MSX1, TUBB4A, RGS16, SIKE1, MYH15, HOMER1, GDAP1, ATP5PB, STPG1, PAN2, NUS1, SNORD100, SIDT2, KIAA1586,
TRMT13, SLC35E2A, TAMALIN, DLAT, ELMOD2, MIR621, CALCOCO2, PIK3R1, KIF5A, ZNF22, NUP133, MTO1, AGPS, HSDL2-AS1, UBR4, NAA16, SRD5A3, EIF3A, FZD7, BDH2, RFX3, DPYSL2, ZNF197, CNBD2, NXT2,
AS3MT, KIAA0586, ZNF771, PCOLCE, USP11, LCA5L, HEATR5B, ATXN10, KYAT3, ID2-AS1, ZNF362, NOP14, TPT1-AS1, NDUFA6-DT, TLK1, MAP4K2, RIF1, TMA16, TAF1B, MIR943, PUS10, KATNAL1, GCFC2, OSBPL8, UVSSA,
RANBP2, KDM7A, PLCXD1, ANGEL1, DCAF7, NSUN4, ZBTB39, RABGGTB, ST3GAL3, TRIM65, MIR4712, POLL, PCOLCE-AS1, THAP2, SIRPA, ATAD2B, ZFP69B, USP34, TMEM260, CIRBP, GMFB, RNASEH2B, UPK3BL1, ARL5A, LIMD2,
FCGBP, RSBN1, FBXO10, THAP9, GRPEL2, HMG20A, CLCN5, APOBEC3D, SNORD36B, H2AC6, ZCCHC8, RPAP3, LOC100288162, OBI1, ALS2, EEF2, USP30-AS1, LOC100506472, MRS2, PDE6G, ARHGAP17, IMPACT, MSH5

Low expression (474):
KDM5C, NAPA, LOC401068, EFCAB5, SDF2, NAPA-AS1, UBE2B, RUNDC1, ORMDL3, DNAJB1, SFMBT1, TCTN1, MGAT5, ACHE, FCHSD1, TMEM62, TRAF2, RUNX1, FAM222A, IQSEC2, ARHGAP30, CTNS, RAD51L3-RFFL, NUDT16, ANKEF1,
APOL2, KDELR1, ASB16-AS1, LHB, SLC2A1-DT, CWC25, DMXL1, TEX28, AACS, TTC23L, RELL2, DUSP10, POLDIP2, PIGW, GHDC, SMYD2, RBP5, DTX3L, NFKB1, ZSCAN16, ICAM3, RPSAP9, RAB5C, CARINH, PARP9,
CPPED1, MIRLET7D, PTPRJ, TMUB2, SLC2A9, CAMK2N2, ABHD11, COA3, TUBG1, PKD1L2, TRIM14, GLTP, APOL3, FEM1C, DSN1, ASF1B, CYREN, TAP2, IPPK, TNFAIP1, RAP1GAP2, EIF6, TNS3, LOC100128361, SMYD4,
TPRA1, IRF2, PKD1L1, PSME3, DYNLL2, RNF167, NLRC5, CCNE1, M6PR, NR1D2, RAD51D, DNAH12, PARP14, C3orf52, RFFL, RAB8A, LOC100129781, CFAP184, CSGALNACT1, POTEF, IRF1, CDC26, BCL6B, CATSPERZ, SELENOW,
UQCC5, DHX58, PLA2G4C, AIG1, CLCN4, SPAG5-AS1, SORBS1, ERAL1, TNFSF12-TNFSF13, TRIM78P, MCCC2, TRIM6-TRIM34, NLRX1, GSAP, SELENOK, BCL2L11, OVOL3, PARP10, RAD51, SP140L, CDC6, TMEM11, AURKC, TCF19, MX1,
GCSAM, DGCR11, HIVEP2, PLB1, PCNX2, PEA15, RELB, PSME2, GREP1, MMD, CFAP45, NECTIN4, LIG1, ASB16, TRPV1, VMA12, PHF11, BICRA, NFKBIZ, MAP2K3, ST20-MTHFS, CPD, FAM81A, UNC93B1, TNIP1,
CNP, MAP2K1, HEBP2, IFI30, HTR2B, MIR93, SKAP2, ETV4, PLEKHG6, SPSB2, MROH1, TMED9, BCL7B, ARPC3, ABHD16B, MTCL1, PSMB3, ARHGEF3, ALDH3B2, HROB, COPS7A, SNRNP25, BRAP, MYO18A, BRCA1,
CMTM7, MIR632, SEC24A, ITGAX, LOC100289361, AURKAP1, LINC00235, COMMD5, CCDC88B, PSMB8-AS1, FAM3C, TTC7A, GRHL1, SIPA1L2, TBX10, MAFF, PSMB8, FLII, DUSP8, NAV2, ENDOD1, DCTD, PLAAT3, PCTP, FAM222B,
MIR671, SUSD6, NUBP1, STARD3, EIF1AD, SHMT1, NOMO1, SNX8, SLC41A2, ALDH3B1, PKMYT1, GOSR1, TENT5B, ZNF367, NDE1, TNFSF13, ZSWIM9, CD2BP2, PARP12, FBXO27, MTHFS, TMEM140, ISG20, HERC6, PLCL2,
AP3S1, WDR1, WIPF2, TRAM2, CCM2, TKTL1, PRICKLE2, CATIP, ERAP1, SAMD9, RGL3, LOC100507424, SMIM12, SHFL, ENC1, NUAK2, TNFSF12, COPRS, DBNL, SP100, LARGE1, NAGLU, RASD1, RITA1, PCGF5,
SLC43A2, BAIAP3, AATF, GUCD1, FAM111A, AXDND1, MED9, LOC100507033, ZDHHC14, TNFRSF21, LOC728975, ELAC2, CPQ, CARD19, PLAAT4, LOC148709, SRFBP1, APOL1, DIAPH1, MAFK, TRIM5, ATXN2, NEK8, STAG3L3, PSMD9,
COMMD4, ANGPTL6, TEX264, PSME1, WHAMM, MRM2, ESCO2, LOC100131373, WDR53, TOR3A, MIR3618, DNAH5, TOM1L2, PLCB4, LASP1NB, RETREG3, NLK, LINC00673, VPS25, FOXN3-AS1, LPCAT3, RAB27A, SEC16B, DENND1A, TIAM1,
ICOSLG, MUC12, SSH3, MYO19, ECHDC2, TVP23A, E2F1, TAP1, ARHGEF28, ARAP3, OSBPL10, KLF4, ADGRG1, ADIPOR2, VOPP1, AGFG2, NEDD9, OSBPL3, ZNF394, EPB41L4B, PTPN12, C9orf152, DHRS7B, LINC00482, TRABD2A,
PANX1, S100A5, TAGLN2, BCAN, BMAL1, FCMR, CLTB, PSMD11, TMEM184A, KPTN, NFATC2IP, UPP1, MPL, DLGAP3, TAPBP, GINS3, GRN, ACKR2, FIGNL1, RAD51AP1, ARFRP1, PCNA, PDLIM2, HLA-C, FMN1,
ZBTB4, RNF43, TSSK2, C1RL-AS1, SMIM22, TMEM143, FAAHP1, PRAG1, PYCARD-AS1, URGCP, MEA1, HEXA-AS1, POC1A, PCNA-AS1, NAGS, RPA1, LOC100506860, SCHIP1, RABGEF1, NCEH1, LOC493754, DNAH3, B4GALT4, S100A1, OAS3,
STX4, RAD9B, IQCJ-SCHIP1, AOPEP, DOCK9, TOR1A, CLPTM1L, B4GALT6, FRMD4B, TOB1, BLTP2, SEMA4B, SLC20A1, ARHGAP1, MACROH2A1, PRKAR2A-AS1, NMU, PLXNA2, CFAP251, MAP3K14, LOC100272217, SOX9, DCTPP1, BTBD18, PPP4R1L,
CPEB4, FKBP4, DERL1, NCF2, ATP2A2, OGFRL1, PTPRB, PDAP1, OSTF1, PTPRE, SLA2, PSMB10, OAS2, LTB, STRA13, S100A2, GPX3, TFRC, HARBI1, ABHD5, GALNT10, C1RL, PSMB9, PLPP3, BMP4,
LOC401052, CEACAM1, PLA2G15, PMS2P9, ADCY10, TMCC3, PPFIBP2, ABHD12, EFR3A, C6orf47, GPS2, RELL1, RHOG, SNORD23, CDK11A, HBEGF, SUOX, HSH2D, TMEM86A, SETD1B, SLC2A1, SSH2, PPIC, OTULIN, CHD7,
EPAS1, LRP10, TACC2, PSMC3IP, MYO1E, PALM2AKAP2, FRMD6-AS1, C1R, TLE1, CENPN, NECTIN1, CPM, MGAT1, TNFAIP8, RASAL2-AS1, GPRIN1, MLXIPL, TTPAL, PAFAH1B1, CDK6, POP4, WNT9A, MAP3K1, MIR4691
